Relations of Homo sapiens ZSWIM2 in curated interaction databases, through Pathway Commons

ZSWIM2 interacts with BCAM (IntAct/BioGRID) [PMID 28514442, 33961781]; EZR (IntAct/BioGRID) [PMID 30021884]; LRFN4 (IntAct/BioGRID) [PMID 28514442, 33961781]; MAGEA11 (IntAct/BioGRID/HPRD) [PMID 16189514]; RNASE7 (IntAct/BioGRID) [PMID 28514442, 33961781]; SEMG1 (IntAct/BioGRID) [PMID 28514442, 33961781]; TKTL2 (IntAct/BioGRID) [PMID 28514442, 33961781]; UBE2U (IntAct/BioGRID) [PMID 19690564].